microRNA set: NONMMUG039148
Species: Mus musculus
Database: miEAA, NPInter mature

microRNAs (2):
mmu-miR-323-3p mmu-miR-497a-5p
